# middle temporal gyrus, left, superior bank of gyrus

Organism: Homo sapiens
Source: Harmonizome dataset Allen Brain Atlas Adult Human Brain Tissue Gene Expression Profiles
Set type: tissue
Association: gene-tissue associations by differential expression of gene across tissues
Measurement: gene expression by microarray

High expression (1):
- CHIT1 (chitinase 1)

Low expression (21):
- PKP1 (plakophilin 1)
- PLAUR (plasminogen activator, urokinase receptor)
- DLL4 (delta like canonical Notch ligand 4)
- HOXD11 (homeobox D11)
- SLC11A1 (solute carrier family 11 member 1)
- CACFD1 (calcium channel flower domain containing 1)
- OR4F3 (olfactory receptor family 4 subfamily F member 3)
- PRRX1 (paired related homeobox 1)
- DNAH17 (dynein axonemal heavy chain 17)
- MBD3L3 (methyl-CpG binding domain protein 3 like 3)
- NOS3 (nitric oxide synthase 3)
- ACRBP (acrosin binding protein)
- PRR21 (proline rich 21)
- C1orf210 (chromosome 1 open reading frame 210)
- ASIC3 (acid sensing ion channel subunit 3)
- LOC100132062 (uncharacterized LOC100132062)
- CHMP4C (charged multivesicular body protein 4C)
- POMC (proopiomelanocortin)
- KLK15 (kallikrein related peptidase 15)
- LINC02076 (long independently transcribed non-coding RNA 2076)
- HAP1 (huntingtin associated protein 1)
